Coma
Rattus norvegicus, Rat Genome Database disease ontology annotations

A profound state of unconsciousness associated with depressed cerebral activity from which the individual cannot be aroused. Coma generally occurs when there is dysfunction or injury involving both cerebral hemispheres or the brain stem RETICULAR FORMATION.

Identifier: DOID:9006462
Synonyms: comas; comatose
Parent terms: is a Unconsciousness
Child terms with annotated genes: Brain Death (6); Post-Head Injury Coma (1)
Evidence codes: ISO sequence orthology

Genes annotated directly (6):
- Cps1 (carbamoyl-phosphate synthase 1): ISO from CTD PMID:8438805
- Cyp2d4 (cytochrome P450, family 2, subfamily d, polypeptide 4): ISO from CTD PMID:18359183
- Oxt (oxytocin/neurophysin I prepropeptide): ISO from CTD PMID:19397503
- Gcg (glucagon): ISO from CTD PMID:10464538
- Cacna1e (calcium voltage-gated channel subunit alpha1 E): ISO from ClinVar PMID:28492532
- Tshb (thyroid stimulating hormone subunit beta): ISO from CTD PMID:24729111

Further genes annotated to more specific terms (7):
- Hmox1 (heme oxygenase 1)
- Icam1 (intercellular adhesion molecule 1)
- Inhbb (inhibin subunit beta B)
- Itgam (integrin subunit alpha M)
- Map2k4 (mitogen activated protein kinase kinase 4)
- Map2k6 (mitogen-activated protein kinase kinase 6)
- Trh (thyrotropin releasing hormone)
